Organism: Homo sapiens
Source: Enrichr library huMAP
Set type: proteins that physically interact with the named protein or belong to its complex
Resource: http://proteincomplexes.org/

Genes (9):
- ECSIT (ECSIT signaling integrator)
- NDUFA5 (NADH:ubiquinone oxidoreductase subunit A5)
- NDUFA8 (NADH:ubiquinone oxidoreductase subunit A8)
- NDUFS2 (NADH:ubiquinone oxidoreductase core subunit S2)
- NDUFS3 (NADH:ubiquinone oxidoreductase core subunit S3)
- NDUFS5 (NADH:ubiquinone oxidoreductase subunit S5)
- NDUFS7 (NADH:ubiquinone oxidoreductase core subunit S7)
- NDUFS8 (NADH:ubiquinone oxidoreductase core subunit S8)
- NDUFV1 (NADH:ubiquinone oxidoreductase core subunit V1)

Gene set: NDUFB1
